Reoviridae Infections
Rattus norvegicus, Rat Genome Database disease ontology annotations

Infections produced by reoviruses, general or unspecified.

Identifier: DOID:9006487
Synonyms: Reoviridae Infection; Reoviridae infectious disease; Reovirus Infection; Reovirus Infections
Parent terms: is a RNA Virus Infections
Child terms with annotated genes: Rotavirus Infections (3)
Evidence codes: IAGP association of genotype and phenotype; ISO sequence orthology

Genes annotated directly (5):
- Ctsb (cathepsin B): ISO PMID:19640986
- Ctsl (cathepsin L): ISO PMID:19640986
- Ctss (cathepsin S): ISO PMID:19640986
- Igf2r (insulin-like growth factor 2 receptor): resistance, IAGP PMID:15333144
- Stat1 (signal transducer and activator of transcription 1): ISO PMID:17849321

Further genes annotated to more specific terms (3):
- Muc2 (mucin 2, oligomeric mucus/gel-forming)
- Mavs (mitochondrial antiviral signaling protein)
- Pml (PML nuclear body scaffold)
